# pichia

Organism: Homo sapiens
Source: Harmonizome dataset GeneRIF Biological Term Annotations
Set type: biological term
Association: gene-biological term associations from literature-supported statements describing functions of genes
Measurement: association by literature curation

Genes (25):
- ADIPOQ (adiponectin, C1Q and collagen domain containing)
- APP (amyloid beta precursor protein)
- BMP4 (bone morphogenetic protein 4)
- CFH (complement factor H)
- CHRNA1 (cholinergic receptor nicotinic alpha 1 subunit)
- CHRNA4 (cholinergic receptor nicotinic alpha 4 subunit)
- CHRNB2 (cholinergic receptor nicotinic beta 2 subunit)
- CYP17A1 (cytochrome P450 family 17 subfamily A member 1)
- DPP4 (dipeptidyl peptidase 4)
- ERBB2 (erb-b2 receptor tyrosine kinase 2)
- FGF1 (fibroblast growth factor 1)
- GZMB (granzyme B)
- IFNA2 (interferon alpha 2)
- IL10 (interleukin 10)
- IL2 (interleukin 2)
- INHBA (inhibin subunit beta A)
- LY86 (lymphocyte antigen 86)
- LY96 (lymphocyte antigen 96)
- PDX1 (pancreatic and duodenal homeobox 1)
- PTGS2 (prostaglandin-endoperoxide synthase 2)
- QPCT (glutaminyl-peptide cyclotransferase)
- RNASET2 (ribonuclease T2)
- SLC2A1 (solute carrier family 2 member 1)
- VKORC1 (vitamin K epoxide reductase complex subunit 1)
- VTN (vitronectin)
